Set: Multiple system atrophy, cerebellar type ORPHA:227510
Species: Homo sapiens
Database: Enrichr library Orphanet Augmented 2021
Set type: genes associated with a disease
Resource: http://www.orphadata.org/

Genes (101):
- ACTL6A (actin like 6A)
- AIMP2 (aminoacyl tRNA synthetase complex interacting multifunctional protein 2)
- ASF1B (anti-silencing function 1B histone chaperone)
- ATP23 (ATP23 metallopeptidase and ATP synthase assembly factor homolog)
- AURKA (aurora kinase A)
- BCL2L12 (BCL2 like 12)
- BORA (BORA aurora kinase A activator)
- CDC123 (cell division cycle 123)
- CDCA4 (cell division cycle associated 4)
- CENPN (centromere protein N)
- CENPU (centromere protein U)
- CENPW (centromere protein W)
- CHAC2 (ChaC glutathione specific gamma-glutamylcyclotransferase 2)
- CHCHD1 (coiled-coil-helix-coiled-coil-helix domain containing 1)
- CHCHD4 (coiled-coil-helix-coiled-coil-helix domain containing 4)
- CHRAC1 (chromatin accessibility complex subunit 1)
- CIAO2A (cytosolic iron-sulfur assembly component 2A)
- CKS2 (CDC28 protein kinase regulatory subunit 2)
- CLP1 (cleavage factor polyribonucleotide kinase subunit 1)
- COMMD8 (COMM domain containing 8)
- COPS3 (COP9 signalosome subunit 3)
- COQ2 (coenzyme Q2, polyprenyltransferase)
- DDIAS (DNA damage induced apoptosis suppressor)
- DERA (deoxyribose-phosphate aldolase)
- DPM1 (dolichyl-phosphate mannosyltransferase subunit 1, catalytic)
- EMC8 (ER membrane protein complex subunit 8)
- GLA (galactosidase alpha)
- GLRX2 (glutaredoxin 2)
- GNG5 (G protein subunit gamma 5)
- GON7 (GON7 subunit of KEOPS complex)
- GPN3 (GPN-loop GTPase 3)
- H2AZ1 (H2A.Z variant histone 1)
- HAUS1 (HAUS augmin like complex subunit 1)
- HCCS (holocytochrome c synthase)
- KARS1 (lysyl-tRNA synthetase 1)
- KGD4 (alpha-ketoglutarate dehydrogenase subunit 4)
- LACTB2 (lactamase beta 2)
- LRR1 (leucine rich repeat protein 1)
- LSM1 (LSM1 homolog, mRNA degradation associated)
- LYAR (Ly1 antibody reactive)
- LYPLA1 (lysophospholipase 1)
- MAD2L1BP (MAD2L1 binding protein)
- MAIP1 (matrix AAA peptidase interacting protein 1)
- MALSU1 (mitochondrial assembly of ribosomal large subunit 1)
- MCMBP (minichromosome maintenance complex binding protein)
- METTL23 (methyltransferase 23, arginine)
- MGAT2 (alpha-1,6-mannosyl-glycoprotein 2-beta-N-acetylglucosaminyltransferase)
- MGME1 (mitochondrial genome maintenance exonuclease 1)
- MMADHC (metabolism of cobalamin associated D)
- MRPL11 (mitochondrial ribosomal protein L11)
- MRPL13 (mitochondrial ribosomal protein L13)
- MRPL16 (mitochondrial ribosomal protein L16)
- MRPL36 (mitochondrial ribosomal protein L36)
- MRPL44 (mitochondrial ribosomal protein L44)
- MRPL47 (mitochondrial ribosomal protein L47)
- MRPL58 (mitochondrial ribosomal protein L58)
- MTFR2 (mitochondrial fission regulator 2)
- MYCBP (MYC binding protein)
- NDUFB3 (NADH:ubiquinone oxidoreductase subunit B3)
- NHEJ1 (non-homologous end joining factor 1)
- NIP7 (nucleolar pre-rRNA processing protein NIP7)
- NIPA2 (NIPA magnesium transporter 2)
- NOP10 (NOP10 ribonucleoprotein)
- NUP37 (nucleoporin 37)
- NXT2 (nuclear transport factor 2 like export factor 2)
- OIP5 (Opa interacting protein 5)
- PARL (presenilin associated rhomboid like)
- PDSS1 (decaprenyl diphosphate synthase subunit 1)
- PHF5A (PHD finger protein 5A)
- PIGW (phosphatidylinositol glycan anchor biosynthesis class W)
- PLGRKT (plasminogen receptor with a C-terminal lysine)
- PPIH (peptidylprolyl isomerase H)
- PSMA1 (proteasome 20S subunit alpha 1)
- PSMA4 (proteasome 20S subunit alpha 4)
- PSMA5 (proteasome 20S subunit alpha 5)
- PYM1 (PYM1 exon junction complex associated factor)
- RAB5IF (RAB5 interacting factor)
- RFC2 (replication factor C subunit 2)
- RPF1 (ribosome production factor 1 homolog)
- RPL26L1 (ribosomal protein L26 like 1)
- RPP40 (ribonuclease P/MRP subunit p40)
- RWDD4 (RWD domain containing 4)
- SDHB (succinate dehydrogenase complex iron sulfur subunit B)
- SETD9 (SET domain containing 9)
- SF3B6 (splicing factor 3b subunit 6)
- SLBP (stem-loop histone mRNA binding protein)
- SNRPG (small nuclear ribonucleoprotein polypeptide G)
- TFB2M (transcription factor B2, mitochondrial)
- TIMM8A (translocase of inner mitochondrial membrane 8A)
- TMA16 (translation machinery associated 16 homolog)
- TMEM60 (transmembrane protein 60)
- TOMM22 (translocase of outer mitochondrial membrane 22)
- TPRKB (TP53RK binding protein)
- TRIAP1 (TP53 regulated inhibitor of apoptosis 1)
- TXNDC17 (thioredoxin domain containing 17)
- TXNDC9 (thioredoxin domain containing 9)
- UCHL3 (ubiquitin C-terminal hydrolase L3)
- USP39 (ubiquitin specific peptidase 39)
- VPS25 (vacuolar protein sorting 25 homolog)
- XRCC4 (X-ray repair cross complementing 4)
- ZWILCH (zwilch kinetochore protein)
